Compound: PD-166326
Species: Homo sapiens
Database: Probes & Drugs

Targets (9):
- ABL1 (ABL proto-oncogene 1, non-receptor tyrosine kinase): inhibitor; biochemical pActivity 8.32
- EGFR (epidermal growth factor receptor): inhibitor; biochemical pActivity 7.07
- FGFR1 (fibroblast growth factor receptor 1): inhibitor; biochemical pActivity 7.15
- KIT (KIT proto-oncogene, receptor tyrosine kinase): inhibitor; biochemical pActivity 6.2
- LCK (LCK proto-oncogene, Src family tyrosine kinase): inhibitor
- MAPK14 (mitogen-activated protein kinase 14): inhibitor; biochemical pActivity 6.85
- PDGFRA (platelet derived growth factor receptor alpha): biochemical pActivity 7.1
- PDGFRB (platelet derived growth factor receptor beta): inhibitor; biochemical pActivity 6.77
- SRC (SRC proto-oncogene, non-receptor tyrosine kinase): inhibitor; biochemical pActivity 7.81
